# synaptic vesicle

Organism: Macaca mulatta
Source: Gene Ontology annotations
Aspect: cellular component
Evidence codes: IBA biological aspect of ancestor; IEA electronic annotation; ISS sequence or structural similarity

A secretory organelle, typically 50 nm in diameter, of presynaptic nerve terminals; accumulates in high concentrations of neurotransmitters and secretes these into the synaptic cleft by fusion with the 'active zone' of the presynaptic plasma membrane.

Genes annotated directly (5):
- CDK16 (cyclin dependent kinase 16): colocalizes with, IEA; IBA
- KIRREL3 (kirre like nephrin family adhesion molecule 3): part of, IEA
- MME (membrane metalloendopeptidase): located in, IEA; ISS
- SNAPIN (SNAP associated protein): located in, IEA | is active in, IBA
- SYT12 (synaptotagmin 12): colocalizes with, IEA

Genes annotated directly: located in, IEA (38):
- SV2C (synaptic vesicle glycoprotein 2C)
- TRAPPC4 (trafficking protein particle complex subunit 4)
- CADM1 (cell adhesion molecule 1)
- DLG4 (discs large MAGUK scaffold protein 4)
- SEPTIN6 (septin 6)
- COPS5 (COP9 signalosome subunit 5)
- TH (tyrosine hydroxylase)
- SLC17A8 (solute carrier family 17 member 8)
- GIPC1 (GIPC PDZ domain containing family member 1)
- CLN3 (CLN3 lysosomal/endosomal transmembrane protein, battenin)
- SYNPR (synaptoporin)
- SYP (synaptophysin)
- PPT1 (palmitoyl-protein thioesterase 1)
- ROGDI (rogdi atypical leucine zipper)
- TRIM9 (tripartite motif containing 9)
- MT3 (metallothionein 3)
- STX1A (syntaxin 1A)
- SLC17A7 (solute carrier family 17 member 7)
- RABAC1 (Rab acceptor 1)
- SYT1 (synaptotagmin 1)
- GRIN2A (glutamate ionotropic receptor NMDA type subunit 2A)
- RNF112 (ring finger protein 112)
- CLCN3 (chloride voltage-gated channel 3)
- NDEL1 (nudE neurodevelopment protein 1 like 1)
- SYN1 (synapsin I)
- SNAP25 (synaptosome associated protein 25)
- SV2A (synaptic vesicle glycoprotein 2A)
- NCSTN (nicastrin)
- SYN3 (synapsin III)
- DNAJC5 (DnaJ heat shock protein family (Hsp40) member C5)
- TMED9 (transmembrane p24 trafficking protein 9)
- LRRK2 (leucine rich repeat kinase 2)
- SYN2 (synapsin II)
- SYPL1 (synaptophysin like 1)
- SLC30A3 (solute carrier family 30 member 3)
- SYPL2 (synaptophysin like 2)
- PRRT2 (proline rich transmembrane protein 2)
- RAB3C (RAB3C, member RAS oncogene family)

Genes annotated directly: is active in, IBA | located in, IEA (8):
COPS4 LGI3 RAB3A SEPTIN5 STON2 SYNGR2 SYNGR3 TMEM230

Genes annotated directly: is active in, IBA (23):
- A0A1D5QE29
- AMPH (amphiphysin)
- AP2M1 (adaptor related protein complex 2 subunit mu 1)
- BDNF (brain derived neurotrophic factor)
- BIN1 (bridging integrator 1)
- DMXL2 (Dmx like 2)
- LOC703257
- NTF3 (neurotrophin 3)
- NTF4 (neurotrophin 4)
- PICALM (phosphatidylinositol binding clathrin assembly protein)
- PICK1 (protein interacting with PRKCA 1)
- RAB3B (RAB3B, member RAS oncogene family)
- RAB3D (RAB3D, member RAS oncogene family)
- SEPTIN4 (septin 4)
- SLC6A17 (solute carrier family 6 member 17)
- SNAP91 (synaptosome associated protein 91)
- STX1B (syntaxin 1B)
- STX7 (syntaxin 7)
- SYNGR1 (synaptogyrin 1)
- SYNGR4 (synaptogyrin 4)
- SYT7 (synaptotagmin 7)
- TBC1D10B (TBC1 domain family member 10B)
- TPRG1L (tumor protein p63 regulated 1 like)

Genes annotated directly: is active in, IEA (5):
AP1B1, BLOC1S6, LAMP5, PARK7, UBE3A

Further genes annotated to more specific terms (73):
SVOP, RAB5A, UNC13A, EPHX4, CPLX3, MCTP2, SLC35D3, ATP6AP2, SYT13, A0A5F7ZJN7, SYT2, SCAMP1, TMEM163, SCAMP5, OTOF, PHAF1, SYT8, SLC18A1, SYNDIG1, RPH3A, CLTA, SLC18B1, DOC2A, ICA1, SLC5A7,
SLC35F1, STX10, VAMP2, BCL2L1, SLC9B2, SLC18A3, ATM, SLC17A5, PHF24, SYT9, ATP6V1G3, GABRA2, CLTB, ANP32E, UNC13B, ATP6V1C1, LOC114677611, ATP2B1, RAB26, PRRT1, SV2B, SLC35G2, RAC1, DTNBP1, TAFA4,
DNM1L, MCTP1, LOC107000847, ZNRF1, ATP6V1G2, BORCS5, SEMA4C, SLC32A1, STX6, ATP6V0A1, SYT5, SNCA, ATP6V0C, GPR151, PTPRS, ATP6V1B2, ATP6V1F, UNC13C, DGKI, SLC17A6, ATP6V1G1, SLC18A2, DLG2

Identifier: GO:0008021
Parent terms: is a exocytic vesicle; part of presynapse
Child terms with annotated genes: synaptic vesicle membrane (97)
